estrogen binding
Rattus norvegicus, Gene Ontology annotations

Binding to an estrogen.

Identifier: GO:0099130
Parent terms: is a hormone binding
Aspect: molecular function
Evidence codes: IDA direct assay; IEA electronic annotation; ISO sequence orthology; ISS sequence or structural similarity

Genes annotated directly (2):
- Esr1 (estrogen receptor 1): enables, IDA PMID:11713241
- Pde3a (phosphodiesterase 3A): enables, ISS; IEA; ISO
